intracellular cAMP-activated cation channel activity involved in regulation of presynaptic membrane potential (GO:0140232)
Mus musculus, miEAA, GO Annotations indirect mature

microRNAs (6):
mmu-miR-129-5p, mmu-miR-1897-5p, mmu-miR-199a-5p, mmu-miR-362-5p, mmu-miR-5124a, mmu-miR-541-5p
